TG(20:2n6/o-18:0/18:3(9Z,12Z,15Z))
Homo sapiens, Harmonizome dataset HMDB Metabolites of Enzymes

Link: http://www.hmdb.ca/metabolites/HMDB53647
Set type: metabolite
Association: protein-metabolite associations by manual literature curation
Measurement: association by literature curation

Genes (34):
APOA1, APOA4, APOA5, APOB, APOC3, APOE, CD36, CEL, CES1, CETP, CPT1A, CPT1B, CPT2, DGAT1, DGAT2, LIPA, LIPC, LIPE, LIPF, LIPG, LPL, MGLL, MOGAT1, MOGAT2, MOGAT3,
MTTP, P4HB, PLB1, PNLIP, PNLIPRP1, PNLIPRP2, PNPLA3, PNPLA4, SLC27A1
